NDUFB8
Homo sapiens, miEAA, NPInter mature

microRNAs (10):
- hsa-miR-711
- hsa-miR-325
- hsa-miR-876-5p
- hsa-miR-877-3p
- hsa-miR-670-5p
- hsa-miR-505-3p
- hsa-miR-376a-3p
- hsa-miR-376b-3p
- hsa-miR-3126-3p
- hsa-miR-1289
